Organism: Homo sapiens
Source: miEAA, NPInter mature

microRNAs (26):
hsa-miR-218-1-3p, hsa-miR-1912-3p, hsa-miR-708-3p, hsa-miR-877-3p, hsa-miR-3140-3p, hsa-miR-711, hsa-miR-216b-5p, hsa-miR-1238-3p, hsa-miR-384, hsa-miR-2113, hsa-miR-640, hsa-miR-3202, hsa-miR-1200, hsa-miR-503-5p, hsa-miR-1260a, hsa-miR-1303, hsa-miR-607, hsa-miR-221-3p, hsa-miR-3125, hsa-miR-3126-3p, hsa-miR-29b-1-5p, hsa-miR-432-3p, hsa-miR-145-3p, hsa-miR-1260b, hsa-miR-505-3p,
hsa-miR-765

microRNA set: RNF41
